Transcription factor: FOXP4 (forkhead box P4)
Species: Homo sapiens
Database: DoRothEA, low-confidence levels D and E
Confidence scale: A (highest, curated) to E (lowest, predicted from motifs or co-expression)

Confidence E, negative mode of regulation (308):
MAFG, SNTA1, ATP13A2, CANT1, SPECC1L, ATOH8, MYH14, RABL6, CIC, CADM4, ARHGEF17, CRACR2B, VPS37C, MAP3K3, ST6GALNAC6, P2RY1, RALY, AKT1, ESRRA, AVPI1, PCIF1, B4GALNT3, BAHD1, SORBS3, LRIG1,
BAIAP2, SPINDOC, RAB11B, MAPK8IP1, ZNF787, PGAP6, CRTC3, PIP5K1C, ZNF703, GIT1, PLXNB1, RAB40B, SIGIRR, IRF2BPL, PMEPA1, CHERP, PNPLA2, MROH1, DVL3, SPRYD3, MRTFA, TFE3, PITPNM1, PHLPP2, SUPT5H,
ADCK2, MISP3, CACFD1, NFATC1, PACS1, FGFRL1, FBXO44, ZNF219, CEP170B, CRTC2, USP11, IQCE, TMEM115, CACNB1, RTN4R, PAK4, TESK1, CYSTM1, TBC1D10B, ECE1, KLC2, PLXNB2, EEIG1, HGS, STRN4,
LMNTD2, ZFPM1, GNA11, CDIPT, SCAF1, IFT140, FXR2, TCF3, MLLT1, CCDC107, RNF216, FKBP8, LZTS3, AGAP3, SCMH1, RABEP2, PTPN23, TADA2B, SF3B2, KCNJ11, NCKIPSD, DVL1, SYNPO, EZH1, SMPD4,
ZNF48, PPP1R26, AKT2, KLHL21, CASKIN2, ABHD12, POLRMT, PHF2, TMED4, FAM222A, STARD10, CERS2, WIZ, DGCR2, DMTN, INPPL1, CIZ1, RAB11FIP3, ZNF653, FZD5, DVL2, SLC2A8, GSK3A, PNPLA6, ALKBH5,
ERBB2, NAB2, RASSF7, REPIN1, ARF1, SYVN1, LRP5, SPATA2, FBXW4, RHBDD2, FBRSL1, ATN1, SIX5, NR1H2, SAMD4B, DDR1, ANKRD42, CCDC92, ABCA3, RAVER1, CCNP, SACK1G, WWP2, PPP1R13L, AGPAT1,
TPPP, MADD, SBF1, BET1L, SLC25A42, KHSRP, CTBP2, ITGA3, VEGFB, OTUD5, RADIL, TMEM201, CDIP1, CTDSP1, SLC66A1, SLC25A1, MEX3D, WBP2, KIF1C, CLUH, SETD1A, PRDM16, TLE5, CITED4, SCAMP4,
HABP4, P4HTM, ZNF592, HMGA1, WDTC1, SPATA2L, LTBP4, MAF1, RHBDF1, PPP1R16A, SCYL1, PALM, TCF7L1, PHF1, ZBTB7B, MAP1S, NADK, ZCCHC14, PELI3, ZER1, NCOR2, BCAM, ABHD8, LRRC61, INTS15,
RCE1, TFEB, PRRC2A, NRTN, MYO1C, ZNF777, SLC38A10, PPP1R13B, BSG, CELSR2, RGL3, PTPRF, OGFOD3, DPF2, MGRN1, PYGB, TMEM121, CXXC5, PRKCD, GPX4, ATP9A, SKI, SUN2, SPRY4, ETNK2,
SDF4, PEX14, DHRSX, WTIP, PRELP, TRIM28, AGPAT2, CLDN4, LMTK3, ZC3H18, SYMPK, CHPF, ZBTB4, DTNBP1, KDM6B, MAD1L1, DDA1, CKB, DNAH10OS, RAB8B, XYLT2, TICAM1, BCL7A, SPEN, RBM38,
HSF1, AARS1, JTB, SLC4A2, SQSTM1, FKRP, ZNRF1, ARL8A, IQSEC1, RBPMS, SF3A2, AP3D1, GSE1, TNRC18, ENO2, BCORL1, ZBTB42, GLIS2, GPRC5C, DYNC2I2, ECI1, DMWD, ATXN2L, MSI1, GTF2IRD1,
SMAD6, HMCES, AXIN1, CFAP36, SLC25A23, LRWD1, CCDC120, POLDIP3, BOK, TUSC2, NAA60, ZNF579, LARP6, AHDC1, MANBAL, TMEM184B, MARK4, CTF1, IGSF8, CDC42EP1, RAI1, SSH3, PKD1, TOLLIP, CDR2L,
TRIM8, ZNF853, XAB2, ABTB2, TLE2, THAP4, NFE2L1, TPM3
